GO term: asymmetric cell division
Species: Caenorhabditis elegans
Database: Gene Ontology annotations
Description: The asymmetric division of cells to produce two daughter cells with different developmental potentials. It is of fundamental significance for the generation of cell diversity.
Identifier: GO:0008356
Synonyms: asymmetrical cell division
Parent terms: is a cell division
Child terms with annotated genes: zygote asymmetric cell division (1); asymmetric neuroblast division (13); asymmetric stem cell division (2)
Aspect: biological process
Evidence codes: IEA electronic annotation; IGI genetic interaction; IMP mutant phenotype

Genes annotated directly (24):
- apc-1 (Anaphase-promoting complex subunit 1): involved in, IMP PMID:11832245
- apr-1 (Adenomatous polyposis coli protein;Adenomatous polyposis coli protein-related protein 1): involved in, IMP PMID:17276345
- lin-44 (Abnormal cell lineage protein 44): involved in, IGI with rnt-1 (occurs in tail precursor cell) PMID:16226243
- cyp-31A3 (CYtochrome P450 family): involved in, IGI with cyp-31A2 PMID:19368796
- rsa-2 (Regulator of spindle assembly protein 2): involved in, IMP PMID:25819561
- par-3 (PDZ domain-containing protein;Partitioning defective protein 3): involved in, IMP PMID:7713417
- par-4 (Serine/threonine-protein kinase par-4): involved in, IMP PMID:10704392
- lit-1 (Serine/threonine kinase NLK): involved in, IMP PMID:10391246; IMP PMID:9384382
- mat-1 (Cell division cycle protein 27 homolog): involved in, IMP PMID:11832245
- fzy-1 (WD repeat-containing protein fzy-1): involved in, IMP PMID:11832245
- mat-3 (Cell division cycle protein 23 homolog): involved in, IMP PMID:11832245
- egl-20 (Protein Wnt): involved in, IMP PMID:11023862
- mes-1 (Protein mes-1): involved in, IMP PMID:11003841
- mom-4 (Mitogen-activated protein kinase kinase kinase mom-4): involved in, IMP PMID:10391246
- emb-27 (Cell division cycle protein 16 homolog): involved in, IMP PMID:11832245
- emb-30 (Abnormal embryogenesis protein 30): involved in, IMP PMID:11832245
- cyp-31A2 (CYtochrome P450 family): involved in, IGI with cyp-31A3 PMID:19368796
- csnk-1 (Casein kinase I gamma): involved in, IMP PMID:18694560
- pop-1 (Protein pop-1): involved in, IMP PMID:11807036
- dsh-2 (DiSHevelled related): involved in, IMP PMID:19389360
- rnt-1 (Runt-related transcription factor rnt-1): involved in, IMP (occurs in tail precursor cell) PMID:16226243
- tcl-2 (T-cell defective protein 2): involved in, IMP PMID:12679102
- cyd-1 (G1/S-specific cyclin-D): involved in, IMP PMID:16198291
- insc-1 (Protein inscuteable homologue C-terminal domain-containing protein): involved in, IEA

Further genes annotated to more specific terms (14):
par-5 egl-13 pig-1 scrt-1 cam-1 ztf-6 mop-25.2 par-1 cnt-2 egl-44 ham-1 strd-1 sptf-3 nmy-2
